FOXA2 (forkhead box A2)
Homo sapiens, TransmiR v3, literature

Activated microRNAs (5):
- hsa-mir-29b-2: PMID 24722248
- hsa-mir-29b-1: PMID 24722248
- hsa-mir-29a: PMID 24722248
- hsa-mir-29c: PMID 24722248
- hsa-mir-122: PMID 20842632, 19617899
